# McLeod neuroacanthocytosis syndrome

Organism: Homo sapiens
Source: Enrichr library Rare Diseases AutoRIF ARCHS4 Predictions
Set type: genes associated with a disease
Resource: https://amp.pharm.mssm.edu/geneshot/

Genes (200):
HRH2, R3HDM4, ADGRE5, AP5B1, APOBR, LYN, TLR2, CSK, ARRB2, ARAP1, PSAP, NINJ1, CYBA, ARHGAP45, TNFRSF1B, WIPF1, PLEKHO1, IL10RA, AQP9, SLC11A1, SLC43A2, ABTB1, NLRC4, IRF5, GRN,
CLEC7A, RELT, STX11, RASSF2, PIK3R5, ARHGAP9, CEACAM3, MGAT1, PLEKHO2, MAN2B1, ABCA7, ALOX5, CTSZ, STK40, NADK, HLA-C, NCF2, FPR1, BCL3, PLCB2, ARHGAP25, EMILIN2, CD14, WAS, CHST11,
ADGRE2, SMAP2, SIGLEC14, LRRC25, TBXAS1, NCF1, NCF4, RASGRP4, NCF1B, CORO1A, CCDC88B, IL6R, LILRA1, CD300LB, FCGRT, TLR8, SELPLG, EHBP1L1, NOD2, CD68, VASP, MYO1F, STAT6, P2RY13, ZDHHC18,
RNF149, ICAM3, APBB1IP, RHOG, TREML2, MYO1G, SBNO2, TLR4, SIGLEC5, GRK2, FGR, TNIP1, THEMIS2, SIRPB2, TYROBP, TCIRG1, UNC13D, RPS6KA1, ELF4, CHST15, DOCK8, STXBP2, TNFRSF14, PLBD1, MYO9B,
CLEC4E, ARHGAP4, HLA-B, GPSM3, LILRB3, SIPA1, NBEAL2, PTAFR, FGL2, LSP1, HLA-E, CEBPB, AOAH, PTK2B, CYTH1, ITGAX, MXD1, FPR2, PTPN6, LGALS9, PTPRJ, C5AR1, PSTPIP1, GNAI2, SIRPB1,
HCLS1, ARHGAP27, LAPTM5, DOK3, CTSS, PPM1M, CD4, VAV1, ACSL1, CSF2RB, HCK, GLT1D1, IL17RA, ADAM8, LILRB1, SPI1, NCKAP1L, LILRA2, NCF1C, SECTM1, CFP, LILRB2, SH3BP1, PPP1R18, RIN3,
NFAM1, OSCAR, KLF13, TLR1, GRK6, PARVG, DPEP2, EFHD2, AC018755.18, PILRA, DOCK2, MPEG1, TFEB, FERMT3, VSIR, EVI2B, IFNGR2, CD53, RNF19B, GMIP, TYMP, IFI30, VNN2, TGFB1, LCP1,
PIK3CD, YPEL3, PIK3AP1, ARHGAP30, FMNL1, LILRA6, OGFR, NPL, LITAF, ITGAM, HK3, PRKCD, CXCR1, CCR1, SIGLEC9, SLC15A3, TNFAIP2, SHKBP1, ATG16L2, CYTH4, HLA-A, MNDA, SIRPA, TNFRSF10C, UNC93B1
